microRNA set: carboxypeptidase activity (GO:0004180)
Species: Homo sapiens
Database: miEAA, GO Annotations indirect mature

microRNAs (230):
hsa-miR-4695-5p hsa-miR-383-3p hsa-miR-7160-5p hsa-miR-21-3p hsa-miR-8485 hsa-miR-7703 hsa-miR-887-5p hsa-miR-6746-5p hsa-miR-6808-5p hsa-miR-4514 hsa-miR-1976 hsa-miR-6780b-3p hsa-miR-6780a-5p hsa-miR-4763-3p hsa-miR-371b-5p hsa-miR-7150 hsa-miR-9500 hsa-miR-5002-3p hsa-miR-3622b-5p hsa-miR-106a-3p hsa-miR-6840-3p hsa-miR-1910-5p hsa-miR-340-3p hsa-miR-450a-1-3p hsa-miR-182-5p
hsa-miR-3190-5p hsa-miR-149-3p hsa-miR-650 hsa-miR-941 hsa-miR-30c-1-3p hsa-miR-4685-3p hsa-miR-619-5p hsa-miR-6516-5p hsa-miR-4649-5p hsa-miR-4728-5p hsa-miR-4791 hsa-miR-1207-5p hsa-let-7e-5p hsa-miR-361-5p hsa-miR-4279 hsa-miR-3201 hsa-miR-2355-5p hsa-miR-6811-3p hsa-miR-2909 hsa-miR-616-5p hsa-miR-155-5p hsa-miR-4524b-3p hsa-miR-3689a-3p hsa-miR-520h hsa-miR-548s
hsa-miR-6086 hsa-miR-5197-5p hsa-miR-550a-5p hsa-miR-3122 hsa-miR-3202 hsa-miR-3192-5p hsa-miR-204-3p hsa-miR-4469 hsa-miR-372-5p hsa-miR-4645-5p hsa-miR-214-5p hsa-miR-30b-3p hsa-miR-6864-3p hsa-miR-219b-3p hsa-miR-765 hsa-miR-4797-5p hsa-miR-335-5p hsa-miR-4736 hsa-miR-6883-5p hsa-miR-1910-3p hsa-miR-4287 hsa-miR-6785-5p hsa-miR-6739-5p hsa-miR-4780 hsa-miR-4455
hsa-miR-6859-5p hsa-miR-661 hsa-miR-6729-5p hsa-miR-4257 hsa-miR-484 hsa-miR-4673 hsa-miR-4694-5p hsa-miR-20a-5p hsa-miR-1226-3p hsa-miR-8055 hsa-miR-3141 hsa-miR-3689b-3p hsa-miR-3689c hsa-miR-130a-3p hsa-miR-498-5p hsa-miR-4668-5p hsa-miR-3613-3p hsa-miR-1249-5p hsa-miR-7515 hsa-miR-186-5p hsa-miR-2115-3p hsa-miR-3929 hsa-miR-4537 hsa-miR-4467 hsa-miR-6506-5p
hsa-miR-665 hsa-miR-3116 hsa-miR-30c-5p hsa-miR-4722-3p hsa-miR-330-5p hsa-miR-6511a-5p hsa-miR-6827-3p hsa-miR-4692 hsa-miR-6797-5p hsa-miR-4284 hsa-miR-3154 hsa-miR-6727-3p hsa-miR-124-3p hsa-miR-548ah-5p hsa-miR-377-5p hsa-miR-527 hsa-miR-550a-3-5p hsa-miR-6770-3p hsa-miR-518a-5p hsa-miR-3152-3p hsa-miR-6893-5p hsa-miR-7113-3p hsa-miR-374a-3p hsa-miR-1296-5p hsa-miR-146a-5p
hsa-miR-6778-3p hsa-miR-30c-2-3p hsa-miR-6820-5p hsa-miR-6773-3p hsa-miR-940 hsa-miR-221-5p hsa-miR-3179 hsa-miR-24-3p hsa-miR-5584-5p hsa-miR-4740-3p hsa-miR-1827 hsa-miR-92a-3p hsa-miR-1915-3p hsa-miR-6514-3p hsa-miR-379-3p hsa-miR-6772-5p hsa-miR-4722-5p hsa-miR-6838-3p hsa-miR-5007-5p hsa-miR-373-5p hsa-miR-2467-3p hsa-miR-3185 hsa-miR-96-5p hsa-miR-544a hsa-miR-5197-3p
hsa-miR-1537-5p hsa-miR-6884-5p hsa-miR-6807-5p hsa-miR-7106-5p hsa-miR-6788-5p hsa-miR-329-3p hsa-miR-4649-3p hsa-miR-505-3p hsa-miR-485-5p hsa-miR-3913-5p hsa-miR-455-3p hsa-miR-3612 hsa-miR-609 hsa-miR-1258 hsa-miR-365a-5p hsa-miR-6799-5p hsa-miR-4726-3p hsa-miR-128-3p hsa-miR-520g-3p hsa-miR-371a-5p hsa-miR-3672 hsa-miR-6841-3p hsa-miR-1247-3p hsa-miR-8073 hsa-miR-8064
hsa-miR-6513-5p hsa-miR-6867-3p hsa-miR-6499-3p hsa-miR-6825-5p hsa-miR-3679-3p hsa-miR-4327 hsa-miR-6801-3p hsa-miR-4768-3p hsa-miR-326 hsa-miR-4329 hsa-miR-486-3p hsa-miR-3916 hsa-miR-548aw hsa-miR-4784 hsa-miR-1972 hsa-miR-129-5p hsa-miR-365b-5p hsa-miR-3125 hsa-miR-8052 hsa-miR-3153 hsa-miR-4314 hsa-miR-3199 hsa-miR-760 hsa-miR-615-3p hsa-miR-122b-3p
hsa-miR-3609 hsa-miR-362-3p hsa-miR-6733-5p hsa-miR-1271-3p hsa-miR-6810-3p hsa-miR-6805-5p hsa-miR-6771-5p hsa-miR-6779-5p hsa-miR-6879-3p hsa-miR-1273h-5p hsa-miR-101-5p hsa-miR-4524a-3p hsa-miR-302f hsa-miR-6847-3p hsa-miR-26b-5p hsa-miR-7977 hsa-miR-6764-5p hsa-miR-4478 hsa-miR-4747-5p hsa-miR-144-5p hsa-miR-623 hsa-miR-3926 hsa-miR-17-5p hsa-miR-3150b-3p hsa-miR-5196-5p
hsa-miR-1271-5p hsa-miR-503-5p hsa-miR-141-5p hsa-miR-4646-5p hsa-miR-2392
